Organism: Caenorhabditis elegans
Source: WormEnrichr library GO Biological Process 2018
Set type: genes annotated to a Gene Ontology biological process

Genes (17):
- abi-1 (SH3 domain-containing protein)
- ced-1 (Cell death abnormality protein 1)
- ced-10 (Ras-related protein ced-10)
- ced-12 (Cell death abnormality protein 12)
- ced-2 (Cell death abnormality protein 2;SH3 domain-containing protein)
- ced-5 (Dedicator of cytokinesis protein 1)
- ced-6 (Cell death protein 6)
- ced-7 (ABC transporter ced-7;ABC transporter domain-containing protein)
- gsk-3 (Glycogen synthase kinase-3)
- jph-1 (Junctophilin-1)
- mom-5 (Protein mom-5)
- nrf-5 (Nose resistant to fluoxetine protein 5)
- pat-2 (Integrin alpha pat-2)
- piki-1 (Phosphatidylinositol 3-kinase piki-1)
- stim-1 (Stromal interaction molecule 1)
- tat-1 (Phospholipid-transporting ATPase tat-1)
- vps-34 (Phosphatidylinositol 3-kinase catalytic subunit type 3)

Gene set: positive regulation of phagocytosis, engulfment (GO:0060100)
